Organism: Xenopus tropicalis
Source: Gene Ontology annotations
Aspect: biological process
Evidence codes: IBA biological aspect of ancestor; IEA electronic annotation

Genes annotated directly (2):
- naf1 (nuclear assembly factor 1 ribonucleoprotein): acts upstream of or within, IEA
- zcchc17 (zinc finger CCHC-type containing 17): involved in, IBA

Further genes annotated to more specific terms (23):
- pabpc1 (poly(A) binding protein, cytoplasmic 1)
- larp1 (La ribonucleoprotein domain family member 1)
- csde1 (cold shock domain containing E1)
- igf2bp3 (insulin like growth factor 2 mRNA binding protein 3)
- LOC100488959 (meiosis-specific coiled-coil domain-containing protein MEIOC)
- larp1b (La ribonucleoprotein domain family member 1B)
- nsun2 (NOP2/Sun RNA methyltransferase 2)
- LOC100496184
- tent5b (terminal nucleotidyltransferase 5B)
- syncrip (synaptotagmin binding cytoplasmic RNA interacting protein)
- cirbp (cold inducible RNA binding protein)
- elavl1 (ELAV like RNA binding protein 1)
- dnd1 (DND microRNA-mediated repression inhibitor 1)
- rbm24 (RNA binding motif protein 24)
- dazl (deleted in azoospermia-like)
- pabpc1l (poly(A) binding protein, cytoplasmic 1-like)
- nucleolin (nucleolin multifunctional protein)
- pabpc4 (poly(A) binding protein cytoplasmic 4)
- trmt9bl (tRNA methyltransferase 9B like)
- tent5c (terminal nucleotidyltransferase 5C)
- tent5d (terminal nucleotidyltransferase 5D)
- elavl4 (ELAV like neuron-specific RNA binding protein 4)
- meioc.2 (meiosis-specific coiled-coil domain-containing protein MEIOC gene 2)

GO term: RNA stabilization
Prevention of degradation of RNA molecules.
Identifier: GO:0043489
Parent terms: is a regulation of RNA stability; is a negative regulation of RNA catabolic process
Child terms with annotated genes: tRNA stabilization (1); mRNA stabilization (22)
